anauxetic dysplasia 2
Homo sapiens, GenCC gene-disease validity submissions

Identifier: MONDO:0054561

Genes (1):
- POP1 (POP1 ribonuclease P/MRP subunit): strong (autosomal recessive, Labcorp Genetics (formerly Invitae)) PMID:282220 PMID:282802; definitive (autosomal recessive, G2P) PMID:21455487 PMID:27380734; strong (autosomal recessive, PanelApp Australia) PMID:21455487 PMID:27380734
